# lymphoid progenitor cell differentiation

Organism: Rattus norvegicus
Source: Gene Ontology annotations
Aspect: biological process
Evidence codes: IEA electronic annotation; ISO sequence orthology; ISS sequence or structural similarity

The process in which a precursor cell type acquires the specialized features of a lymphoid progenitor cell. Lymphoid progenitor cells include progenitor cells for any of the lymphoid lineages.

Genes annotated directly (3):
- Bmp4 (bone morphogenetic protein 4): involved in, ISS; ISO
- Batf (basic leucine zipper ATF-like transcription factor): involved in, ISS; IEA; ISO
- Shh (sonic hedgehog signaling molecule): involved in, ISS; ISO

Genes annotated directly: acts upstream of or within, ISO (6):
- Bcl2 (BCL2, apoptosis regulator)
- Flt3 (Fms related receptor tyrosine kinase 3)
- Hmga1 (high mobility group AT-hook 1)
- Kit (KIT proto-oncogene receptor tyrosine kinase)
- Spi1 (Spi-1 proto-oncogene)
- Trex1 (three prime repair exonuclease 1)

Further genes annotated to more specific terms (5):
Gata3 Sox4 Xrcc4 Prkdc Lig4

Identifier: GO:0002320
Parent terms: is a hematopoietic progenitor cell differentiation
Child terms with annotated genes: pro-B cell differentiation (5); pro-T cell differentiation (3)
